regulation of translation in response to stress
Sus scrofa, Gene Ontology annotations

Modulation of the frequency, rate or extent of translation as a result of a stimulus indicating the organism is under stress. The stress is usually, but not necessarily, exogenous (e.g. temperature, humidity, ionizing radiation).

Identifier: GO:0043555
Synonyms: translational stress response
Parent terms: is a regulation of translation; part of cellular response to stress
Child terms with annotated genes: negative regulation of translation in response to stress (3); positive regulation of translation in response to stress (5); regulation of translation in response to endoplasmic reticulum stress (7); regulation of translational initiation in response to stress (4); regulation of cytoplasmic translation in response to stress (1)
Aspect: biological process
Evidence codes: IEA electronic annotation

Genes annotated directly (1):
- LOC100515166 (keratin, type I cytoskeletal 13): involved in, IEA

Further genes annotated to more specific terms (10):
NCK1, IMPACT, A0A5G2R965, DDX3X, SESN2, EIF2S1, DNAJC3, EIF4G1, PPP1R15A, ANG
